Relations of Homo sapiens TMEM108 in curated interaction databases, through Pathway Commons

TMEM108 interacts with ACAD10 (IntAct/BioGRID) [PMID 28514442, 33961781]; ANXA7 (IntAct/BioGRID) [PMID 21900206]; ARHGEF6 (IntAct/BioGRID) [PMID 21900206]; BRAT1 (IntAct/BioGRID) [PMID 28514442, 33961781]; CAND1 (BioGRID) [PMID 33961781]; CAND2 (IntAct/BioGRID) [PMID 28514442]; ECHDC1 (BioGRID) [PMID 33961781]; FHL3 (IntAct/BioGRID) [PMID 32296183]; FKBP7 (IntAct/BioGRID) [PMID 32296183]; KNTC1 (IntAct/BioGRID) [PMID 28514442, 33961781]; METAP2 (IntAct/BioGRID) [PMID 28514442, 33961781]; MTFP1 (IntAct/BioGRID) [PMID 28514442, 33961781]; MTX1 (IntAct/BioGRID) [PMID 28514442, 33961781]; NOTCH3 (BioGRID) [PMID 25356737]; PDXDC1 (IntAct/BioGRID) [PMID 28514442, 33961781]; POU2F2 (IntAct/BioGRID) [PMID 28514442, 33961781]; RRN3 (IntAct/BioGRID) [PMID 28514442, 33961781]; SFXN3 (BioGRID) [PMID 33961781]; SFXN5 (IntAct/BioGRID) [PMID 28514442, 33961781]; SGTB (IntAct/BioGRID) [PMID 32296183]; SH3GL2 (IntAct/BioGRID) [PMID 21900206]; SLC25A23 (IntAct/BioGRID) [PMID 28514442, 33961781]; SLC25A24 (IntAct/BioGRID) [PMID 28514442, 33961781]; TBC1D9B (IntAct/BioGRID) [PMID 28514442, 33961781]; TCAF2 (IntAct/BioGRID) [PMID 28514442, 33961781].
TMEM108 interacts with TNPO2 (IntAct/BioGRID) [PMID 28514442, 33961781]; TUBA4A (IntAct/BioGRID) [PMID 28514442, 33961781]; TUBB3 (IntAct/BioGRID) [PMID 28514442, 33961781]; XPO7 (IntAct/BioGRID) [PMID 28514442, 33961781].